GO term: type 1 parathyroid hormone receptor binding
Species: Sus scrofa
Database: Gene Ontology annotations
Description: Binding to a type 1 parathyroid hormone receptor.
Identifier: GO:0031857
Parent terms: is a parathyroid hormone receptor binding
Aspect: molecular function
Evidence codes: IEA electronic annotation

Genes annotated directly (1):
- PTH (parathyroid hormone): enables, IEA
